Gene-disease associations from all sources, text mining included, DisGeNET
Organism: Homo sapiens
Each line gives the genes, then the name.

POLG, TK2, SPG7, RRM2B -> PROGRESSIVE EXTERNAL OPHTHALMOPLEGIA WITH MITOCHONDRIAL DNA DELETIONS, AUTOSOMAL RECESSIVE
POLG -> PROGRESSIVE EXTERNAL OPHTHALMOPLEGIA WITH MITOCHONDRIAL DNA DELETIONS, AUTOSOMAL RECESSIVE 1
RNASEH1 -> PROGRESSIVE EXTERNAL OPHTHALMOPLEGIA WITH MITOCHONDRIAL DNA DELETIONS, AUTOSOMAL RECESSIVE 2
TK2 -> PROGRESSIVE EXTERNAL OPHTHALMOPLEGIA WITH MITOCHONDRIAL DNA DELETIONS, AUTOSOMAL RECESSIVE 3
DGUOK -> PROGRESSIVE EXTERNAL OPHTHALMOPLEGIA WITH MITOCHONDRIAL DNA DELETIONS, AUTOSOMAL RECESSIVE 4
TOP3A -> PROGRESSIVE EXTERNAL OPHTHALMOPLEGIA WITH MITOCHONDRIAL DNA DELETIONS, AUTOSOMAL RECESSIVE 5
POLG, TWNK -> PROGRESSIVE EXTERNAL OPHTHALMOPLEGIA WITH MITOCHONDRIAL DNA DELETIONS, DIGENIC
TRNK -> PROGRESSIVE EXTERNAL OPHTHALMOPLEGIA WITH MYOCLONUS
TRNL1 -> PROGRESSIVE EXTERNAL OPHTHALMOPLEGIA, PROXIMAL MYOPATHY, AND SUDDEN DEATH
ELAC2 -> PROSTATE CANCER, HEREDITARY, 2
MSH5, AR, RNASEL, HOXB13, CHEK2 -> PROSTATE CANCER, SUSCEPTIBILITY TO
EPHB2 -> PROSTATE CANCER/BRAIN CANCER SUSCEPTIBILITY (finding)
PSMB8 -> PROTEASOME-ASSOCIATED AUTOINFLAMMATORY SYNDROME 1
PSMA3, ARMH4, PSMA3-AS1 -> PROTEASOME-ASSOCIATED AUTOINFLAMMATORY SYNDROME 1, DIGENIC
POMP -> PROTEASOME-ASSOCIATED AUTOINFLAMMATORY SYNDROME 2
PSMB9 -> PROTEASOME-ASSOCIATED AUTOINFLAMMATORY SYNDROME 3
PROS1 -> PROTEIN S HEERLEN PHENOTYPE
PROZ -> PROTEIN Z DEFICIENCY
FECH -> PROTOPORPHYRIA, ERYTHROPOIETIC, 1
CLPX -> PROTOPORPHYRIA, ERYTHROPOIETIC, 2
OCLN -> PSEUDO-TORCH SYNDROME 1
USP18 -> PSEUDO-TORCH SYNDROME 2
COMP -> PSEUDOACHONDROPLASIA, SEVERE
KRT75 -> PSEUDOFOLLICULITIS BARBAE, SUSCEPTIBILITY TO
CUL3 -> PSEUDOHYPOALDOSTERONISM, TYPE IIE
GNAS -> PSEUDOHYPOPARATHYROIDISM, TYPE IA, WITH TESTOTOXICOSIS
XYLT2 -> PSEUDOXANTHOMA ELASTICUM, MODIFIER OF SEVERITY OF
TRAF3IP2 -> PSORIASIS 13, SUSCEPTIBILITY TO
AP1S3 -> PSORIASIS 15, PUSTULAR, SUSCEPTIBILITY TO
CARD14, SMN1, SMN2, BTG3 -> PSORIASIS 2
CARD14 -> PSORIASIS 2, PUSTULAR
HLA-C -> PSORIASIS SUSCEPTIBILITY 1
NOD2, LTA -> PSORIATIC ARTHRITIS, SUSCEPTIBILITY TO (finding)
SNIP1 -> PSYCHOMOTOR RETARDATION, EPILEPSY, AND CRANIOFACIAL DYSMORPHISM
ZFHX4 -> PTOSIS, HEREDITARY CONGENITAL 1 (disorder)
OAS1 -> PULMONARY ALVEOLAR PROTEINOSIS WITH HYPOGAMMAGLOBULINEMIA
CSF2 -> PULMONARY ALVEOLAR PROTEINOSIS, ACQUIRED
TERT -> PULMONARY FIBROSIS AND/OR BONE MARROW FAILURE, TELOMERE-RELATED, 1
TERC -> PULMONARY FIBROSIS AND/OR BONE MARROW FAILURE, TELOMERE-RELATED, 2
RTEL1, RBM8A, RTEL1-TNFRSF6B -> PULMONARY FIBROSIS AND/OR BONE MARROW FAILURE, TELOMERE-RELATED, 3
